GO term: mitophagy
Species: Schizosaccharomyces pombe
Database: Gene Ontology annotations
Description: The selective autophagy process in which a mitochondrion is degraded by macroautophagy.
Identifier: GO:0000423
Synonyms: macromitophagy
Parent terms: is a autophagy of mitochondrion; is a macroautophagy
Aspect: biological process
Evidence codes: EXP inferred from experiment; IBA biological aspect of ancestor; IC inferred by curator; IEA electronic annotation; IMP mutant phenotype; ISO sequence orthology; TAS traceable author statement

Genes annotated directly (14):
- phb2 (prohibitin Phb2): involved in, TAS PMID:38964378; IEA
- atg20 (sorting nexin Atg20): involved in, IMP PMID:27737912
- atg17 (autophagy-associated protein kinase activator Atg17): involved in, IMP (happens during cellular response to nitrogen starvation) PMID:27737912; IBA
- phb1 (prohibitin Phb1): involved in, TAS PMID:38964378; IEA
- atg13 (autophagy-associated protein kinase regulatory subunit Atg13): involved in, IMP (happens during cellular response to nitrogen starvation) PMID:27737912; IBA
- atg43 (mitophagy receptor Atg43): involved in, EXP PMID:33138913; IEA
- atg2402 (autophagy associated protein): involved in, IMP PMID:27737912; IBA
- atg5 (autophagy-associated protein Atg5): involved in, IMP (happens during cellular response to nitrogen starvation) PMID:27737912; IBA
- atg1 (autophagy serine/threonine protein kinase Atg1): involved in, IMP (happens during cellular response to nitrogen starvation) PMID:27737912; IBA
- atg11 (autophagy associated protein kinase regulator Atg11): involved in, IMP (happens during cellular response to nitrogen starvation) PMID:27737912
- atg44 (mitofissin Atg44): involved in, EXP PMID:37192628
- atg24 (autophagy associated protein Atg24): involved in, IMP PMID:27737912; IBA
- fun14 (integral mitochondrial outer membrane (MOM) protein): involved in, ISO
- atg10 (autophagy C terminal domain family protein): involved in, IMP (happens during cellular response to nitrogen starvation) PMID:27737912; IBA

Genes annotated directly: involved in, IC (6):
- atg12 (autophagy-associated ubiquitin-like modifier Atg12)
- atg1801 (WD repeat-containing protein Atg1801)
- atg1802 (phosphatidylinositol-3,5-bisphosphate binding protein Atg1802)
- atg1803 (WD repeat-containing protein Atg1803)
- atg2 (autophagy-associated protein Atg2)
- atg3 (autophagy-associated protein Atg3)

Genes annotated directly: involved in, IBA (6):
atg14, atg4, atg6, atg7, atg8, atg9
